Factor: ZNF467 (zinc finger protein 467)
Organism: Homo sapiens
Source: GTRD 20.06 (part 3 of 4)
Method: at least one ChIP-seq meta-cluster of the factor in the promoter, -1000 to +100 bp from the transcription start site

Bound genes, continued:
ENSG00000144455, SULT1A1, AC026124.2, BECN1, AC012184.1, GTF3C1, ENSG00000225511, TMEM72, TMEM35B, TBC1D22A, HUNK, HAS3, OTX1, TMC7, CDHR2, ROCK1, NKG7, RBM17, FDXR, AL132801.1, TBL1X, AKAP8, CLIC5, STX5-DT, ENSG00000228265,
LINC00682, ATXN7L1, RBPMS2, RASSF5, MIR3646, CREBL2, UBXN4, AXIN2, ACIN1, DCPH1, DNAL4, LEPROT, CHRNG, RBM4B, AC073046.1, SNORA24, ENSG00000271343, WDR24, LRRC23, AC068389.2, CHD3, ZNF467, PHLDA3, HUWE1, SLC30A3,
VIPR2, WNT10B, MISO1, AL161937.1, LEF1-AS1, KITLG, OSMR, COBLL1, SLC16A3, CHROMR, ENSG00000145979, ENSG00000215067, LINC02044, RIBC1, SRPK1, TP53I3, WASL-DT, FSD1L, SDK1-AS1, SAAL1, IL6, HCG25, FAIM2, ALKBH5, SH3GL1,
RUNX1T1, ZWILCH, SNORD14E, SNAI3-AS1, MYL6B, BATF2, ADAP1, MIR124-1HG, GCK, ZBTB43, MIR4757, RILPL2, AL121761.1, ENSG00000259630, SNX30-DT, AP1G2, POU3F3, TUBB2A, TMEM176A, MTMR7, GIGYF2, PPP2CB, MIR759, CCN1, MIR7-3HG,
EIF5A, LINC01132, KLHDC9, YAP1, DDX23, GABBR2, NDUFA10, TMEM250, SCRN3, MEIS2, BARX2, ZBTB24, GPR6, ST6GALNAC6, PTP4A2, RIC8B, TMEM214, SAMHD1, CTSB, NRCAM, ENSG00000260342, BANF1, NECTIN1, CCDC171, FRMD4B,
CARHSP1-DT, LMF1, FBXO2, AOX2P, IGSF8, PDLIM7, TYSND1, GLUL, CTTNBP2, AC027682.6, KCTD14, ADGRD2, NR4A2, ZNF672, POU2F2, TEX30, ARHGEF9, NCAPG, ENSG00000266978, ENSG00000282381, RANBP1, RIMOC1, MARK2, NECTIN4, SRCIN1,
SCN2B, PRAG1, PLAC1, MANEA-DT, ALDH1L1, LOC112268270, FXYD5, ENSG00000248275, MRPS31, H1-0, TMEM69, IFITM10, ASXL1, OSGEP, BTBD7, FRMD5, UBN1, PLS1, ENSG00000235513, AC114271.1, MRTFB, ZNF540, NIPSNAP3A, EBF1, AP001437.1,
SPAG1, TXNDC5, APRT, DPEP2, SPATA6, FBXL16, MAP3K12, ZNF354B, DMGDH, SVBP, DNAAF9, MATN1, BMP1, RAB3D, ZNF654, AC003982.1, CTSH, CFAP73, CIART, GAL3ST4, MNAT1, GSEC, TRAK2, SNCA, KRT8,
KLHDC4, AL592211.1, VCP, OTULINL, SLC25A10, NRP2, MAP3K13, SH3BGR, CACNB1, SNX10, ENSG00000276538, LINC01625, TMBIM1, BBS1, ZNF316, MMS22L, SPTAN1, SENP3, PCNX3, ENSG00000225850, TKFC, CDK18, TXNRD2, TRIM67, C2CD2L,
ENSG00000252850, ENO1, LAMTOR5-AS1, SLC3A2, CARD8-AS1, PPAN-P2RY11, ENSG00000254670, TLK1, PLCXD1, DCTPP1, MIR142HG, ZEB2, ZFP62, VPS50, BARHL1, ARPC5L, LINC00339, WHRN, GDAP1L1, SLC6A9, CDK8P1, JAM2, HEXB, SLC17A9, PAK4,
AC120024.1, PRKCE, PNPO, CCDC134, GRIP2, CRMP1, LTN1, DISP3, GTF2IRD1, MED8, COL4A5, PRDM10-DT, FEZF2, RN7SL800P, AL080276.2, SCPEP1, AF001548.2, ENSG00000273184, MAFG, GRIK5, LOC101927143, VIM-AS1, RNF217, PARP10, GLYATL1-AS1,
GDPD5, YBX3, ENSG00000232725, RC3H2, BEGAIN, OR7E14P, GTF2H1, GFAP, VPS26C, SLC26A6, PPP6R3, MC1R, RUMY1, ENSG00000278922, CAPRIN2, SAMM50, ENSG00000265028, CASP10, PAAF1, LOC105375614, ENSG00000268510, THAP7, CIT, SNAPC3, ENSG00000230428,
CCT2, RNU5B-1, ENSG00000203804, SURF4, KDM5C, HARS2, SYNJ1, ENSG00000241621, ZNF282, PIK3AP1, SLC30A5, SAR1B, ACOX1, PHF8, AC090826.2, H3C6, MMP19, DNAJC3-DT, WWTR1-AS1, HPS6, CNTRL, ATOH8, ZNF613, HSPBP1, FLJ16779,
COMMD9, NIFK-AS1, SMIM45, POLR2I, LCOR, ENO2, PBXIP1, TMEM242, LINC01353, AC004522.3, NAPRT, LRRK2, PI4KB, NIM1K, PNMA2, ZNF542P, TAF4B, NF1, KLF16, PRMT1, ZNF778-DT, CTDP1, RN7SL525P, DOCK11, ENSG00000280331,
EPHB4, CCDC33, TOMM6, EXD3, LOC100128093, NBR2, TGFBI, ENSG00000250299, STRADB, UBC, GLIPR1L1, CDR2-DT, ENSG00000249996, GFI1, C11orf58, BHLHE23, TMEM184B, ARB2A, ATP23, ENSG00000272869, WAPL-DT, HEXIM1, LRRC52, CROCCP3, LINC02482,
PCGF3-AS1, MAMSTR, GABRG3, SVOP, NR4A1, KRT18, AC090115.1, GOLGA7, ECD, ELOA, SUPT5H, OTUD4, SERTAD2, ANAPC1, NPAT, EBPL, PNP, AC025165.4, ZNF221, ACSS3, ACTR3, PLK3, CEP162, FAM86FP, CCSAP,
CCNK, ARFGAP2, SEPTIN8, TMEM184C, ENSG00000256248, RC3H1-DT, ROR2, MYO1B-AS1, ENSG00000262651, CD70, ZKSCAN2-DT, COPS2, C22orf15, GPER1, CSNK1D, RETREG3, EIPR1, CIC, GNB1L, FIBCD1, POLR2J4, ADAMTS1, DLG4, RPL8, HPGD,
SMIM10L2A, FMNL1-AS1, MEF2C-AS1, AC010997.5, IL11RA, RSPRY1, RANBP6, NFIA, ENSG00000272459, ZNF862, HSPB9, ARHGAP12, HTR1B, ZMIZ1, LOC392787, BRF1, RPS17, MADCAM1, ENSG00000253181, ENSG00000283390, ZBTB17, CACNB2, REPIN1, B4GALT1, AC005759.1,
MASTL, NAT10, SYT6, AC009163.4, H3C9P, GFI1B, TRMT61A, GTPBP3, SLC75A1, FAM43A, ITPR1-DT, MT-ND4L, PPFIBP1, SYNPO2L-AS1, OAT, ATL2, NYNRIN, RBMS1, MTND5P11, PFKFB3-AS1, CACNA1H, RPL23AP5, CBY1, GLRX, ACAA2,
FAM20C, GTF2B, C2orf15, TSPO, SCAMP4, TPPP3, MEF2A, CCDC88C-DT, TBCA, AL138762.1, TYRO3, SLC17A7, MAGI2-AS3, EN1, SERPING1, USP9X, CCDC32, VKORC1L1, STAG1, LHX6, PALS1, TMEM255A, SEL1L3, AL136131.3, SMG1P1,
SLC35F2, MBOAT7, PRDM16, KIAA1549, AL139035.1, ZNF546, LOC124904890, GBX1, DPP8, DVL3, MED13L, SLC25A29, DNAAF3, SH3BGRL3, PITX2, DSCAML1, CRIM1, PJA2, ENSG00000238290, CIMAP3, SLC5A6, KARS1, UBAP2L, HRH3, CDC42BPA,
DCAF7, ASPNAT, ECE2, ENSG00000280265, YARS1, WDR20, EHMT2, ENPP5, PRKCB, DENND6A-DT, KSR2, AAAS, ITGA8, NPRL2, PCIF1, ARF5, ICAM4, SET, GLA, HSPA1B, BTBD19, OGT, RNVU1-14, IRAK1, IGBP1,
PDE1B, LRRN1, EXPH5, PDE4B, ID2, PPP1R12A, ENSG00000269242, HNRNPLL, RAB9B, LBX2-AS1, PSD2, TUBGCP4, LINC02958, ITGB4, TEDC2, KLHL9, RPGR, DNAJB1, ENSG00000261487, AOPEP, RBSN, ENSG00000224277, ATP6V1E2, HK2-DT, RN7SL484P,
ZBTB7A, AKAP1, PRSS22, ANXA3, KPNA1, PPP1R9A, RFXANK, ZNF81, ENSG00000261574, NFRKB, KLHL32, JUND, GOSR2, SLC9A6, IKBIP, TWIST2, TRAPPC3, MICU1, GATA6, SCP2, DEGS1, TMEM30A-DT, PCOLCE, ASTN1, MIR4515,
GRB7, MED12L, AC133550.3, MIR3659HG, THOC5, LSM14A, KCNV1, LINC01227, ERBIN, LINGO1, GRINA, SNORD84, ENSG00000277108, HOXA9, CD59, ZNF470-DT, DRAP1, EED, CALR, CRYGN, MAT1A, CRCP, FAM135A, MIR153-1, NTM,
MIEF2, NTAQ1, AC242426.2, TMEM14B-DT, LIN52, HDAC10, PPT1, ITGA7, BRCA1, TSACC, PAX9, PLD2, PYCR3, ENSG00000253477, CYLD, NMT1, SSC5D, LOC105371083, SUN2, VPS13B-DT, HTR3A, HTT-AS, TRNP1, CEBPA, DNAJC25,
AC091062.1, PWWP2A, CD99, RPL26P8, WAC, LINC01635, ALG11, ZNF48, ARID3A, ZFP64, ASGR1, HLA-F-AS1, TTLL13, HACD1, KLHL25, GAREM1, ZNF397, TSKU-AS1, ADAMTS10, JKAMP, COA4, S100PBP, E2F8, AC011474.2, ORC2,
GALM, AP000821.1, MIR5588, KIF21A, KMT2A, ISL2, CCDC178, EMG1-1, ZDBF2, TBC1D10B, HAUS5-DT, RMP64, SZRD1, ARHGAP22, EIF3I, AC007375.3, FAM215A, RNA5SP379, SUV39H2, EFCAB5, DACT1, KCNJ11, QRSL1, MRPL39, POLR3K,
ZNF33A, ENSG00000281808, IFI27L2, C15orf62, CRK, AMPH, SNHG8, MAPKBP1, AL513542.1, AC022916.1, AC020765.2, ATP2B4, ENSG00000260493, ENSG00000270344, COL6A1, SELENOM, PELP1, LRP11, AC020978.4, CLDN7, KIF3C, MPHOSPH8, HOXC9, CD68, MAP3K1,
SNX3, GAS6, TMEM63B, ENSG00000064489, ZNF581, BLOC1S6, AQR, LINC02458, STK10, NCAPD3, LINC02236, FGF20, PCDHGA11, DHX15, RPPH1, WDR45B, KLK1, PAPSS1, UBE2V1P4, SRP19, CLU, BNIP2, ENSG00000231920, CRELD1, ZNF561-AS1,
IQCH, SCAMP1-AS1, ORMDL2, FXYD2, Z97653.1, VPS51, MIR183, SFXN5, ENSG00000226386, ANAPC4, NSG2, CACNA1A, BIVM, LOC730668, OXNAD1, USP34-DT, CHRNB2, NDST1, POLR2C, ENSG00000275646, CCT3, TBL3, UPP2, POFUT2, NKILA,
OGA, PIM1, SANBR, LPCAT4, MYH14, GPLD1, LINC00602, ENKUR, ACP2, LRCH1, CNN1, NUP98, WDR86, TXNRD1, AL392089.1, ENSG00000151067, ZNF687, MTCL2, FIS1, ABHD2, CDIP1, BMP7, FOSL2, ANKRD13B, CLCF1,
EEF1A1P23, ENSG00000279526, LPXN, CAB39, ENSG00000243766, ENSG00000261439, MRPL22, SHANK2, ATF4, ENSG00000130703, EIF2AK3-DT, MLLT1, MIR149, ENSG00000273217, MEGF11, INSC, MRPS31P5, A2ML1, UBL3, VPS13D, CROT, FNDC3B, NRP1, TMEM267, GCNA,
ENSG00000225039, PRKAR1B, POLG-DT, ABRACL, ARHGEF12, CMTR2, MDC1, HPCAL4, TMC8, RIOK1, AL161757.3, TRIM37, KLHL30, GABRB3, RANGAP1, ENSG00000233509, RBM12B, PRR5, NAPEPLD, TMEM105, ENSG00000258256, TGFBR3, NDUFA5P7, CIPC, C1orf105,
ACSL3, C6orf118, ZNF574, AL137027.1, IGSF21, MANEAL, LZTS3, PELO, XPNPEP2, CACNG2, CIBAR1-DT, STAP2, MAPT-IT1, HCG9, BMP6, CTNNA1, ENSG00000227307, ZNF365, ENSG00000233225, POMT2, RBM33-DT, SUGCT, SLC34A3, PAOX, LENG9,
CFL1, AL365181.3, F7, RB1CC1, ARHGEF10, NAXE, DDB1, EIF4E, ENSG00000267475, PRKAA1, TSLP, ENSG00000177337, AC005288.1, MIR8083, RANBP3, PEX39, AL138895.1, COL4A6, CRTAC1, RNF126, ENSG00000260641, MIR27A, FAM181B, USP3, PKN2-AS1,
ABCA4, NSRP1, CBLN3, RHBDD3, ENSG00000268858, CCNC, NECTIN3, TUNAR, PAIP2, U62317.1, MIR6090, GLYATL1, AC023794.5, ZBTB21, MYO3A, AP4S1, WARS2-AS1, HSF1, RALYL, AC103591.3, ENSG00000249786, CEMP1, TAFAZZIN, TLE4, PKP4,
RER1, NEURL2, TNS2-AS1, NUP93-DT, ADAMTS7, FBXW2, UTP18, NXF1, RFX2, AC005041.3, MDH1, AL592494.2, COPS7B, R3HDM2, LSM5, MDFIC, LOC124904039, KCTD9, AP2S1, SMAP1, GPATCH2, BTBD8, FNDC5, PRDM12, TOMM40L,
EMX1, MRPL52, RPL32, NOD1, AC087741.1, LPIN3, RYR2, CSPP1, CEP126, AC093702.1, KCNG3, AC026691.1, ENSG00000277782, B4GALT1-AS1, NF2, UTP14A, PNCK, HSPB1, RBM27, BCL2L12, CNTNAP2, ENSG00000203546, ENSG00000248668, NANOS1, ADORA2A,
ENSG00000168852, INHA, OTUD3, PGM1, MGA, AC067817.1, PMS1, FABP5, DNAH2, C3orf38, AC110769.2, LY6G6C, ST6GAL2, GPR4, TRIM28, KCNK1, CGGBP1, SLC25A36, ARFGEF1-DT, USP30, ENSG00000283151, ZNF432, TNFRSF10D, BDNF, ISY1,
SNX25, ARHGAP27, GRIFIN, LOC102724087, CDCA2, ENSG00000271938, AC097532.2, PDLIM1, NDUFS7, RAD54L, ATAT1, IRF2BPL, ENSG00000255958, AIF1, B3GLCT, MYBPC2, ZGPAT, WEE2-AS1, ENSG00000229539, LOC124903031, NKAIN1, SEMA3A, CASP6, PTENP1, RNGTT,
RHOT2, PSMF1, AMER1, NDUFAF1, PMP22, PLD3, SNAPC5, HAS2-AS1, SYNE4, REM2, SEPTIN9, CTU2, CNPY4, SOX21-AS1, TMEM231, DHRS4-AS1, BTRC, CNOT6L, KRAS, TMBIM7P, NNMT, PDSS1, ENSG00000254333, BLTP2, AEBP2,
TRAPPC11, ENSG00000197445, TBXAS1, ZFAND5, LINC02210-CRHR1, RPL4, STUM, PAK5, SYT4, SFXN2, ENSG00000177822, LAMTOR4, TLR5, MARCHF10-AS1, CAMTA2, PEX5, PBX2, SERINC4, ELN, SRRD, HDAC1, BICRA, SMIM1, AL135905.1, PET100,
RAB35, ATP6V1F, ENSG00000203497, LINC01664, ATXN2L, ENSG00000261067, UNC80, AC091564.6, TSHZ2, MAZ, TMEM41A, FN1, HSPA8, PLPPR1, KNL1, ADGRB3, MIR4728, GPD1, PTPN12, RENBP, PRDX4, FIGN, HNRNPF, ENSG00000264920, SUSD2,
LMBR1, CCNE2, DYNLT4, EEA1, SMG9, ACE, PABIR3, ITGB1-DT, COQ6, AC073842.2, ENSG00000269145, GPR161, TUFM, CC2D1A, IST1, FAM222B, EGFLAM, AHI1, LMNTD2, SDCBP2, FOXF1, PYM1, WDR87, MRPL16, AP000894.4,
LOC105373346, LINC02982, SRGAP1, MTUS1, KLHL14, PPEF1, USP34, DPCD, GRM8, KIFBP, XIST, LOC105371734, MTUS2, PDP2, PPARG, CPA5, LINC01273, CDIN1, MNMIP1, ENSG00000233871, ZBED5, LOC105372295, LINC00970, FBXO11, PFDN5,
PDCD4, GDAP1, SORBS1, RCAN1, IDS, ANKRD16, ANKRD13D, PLAU, DOLPP1, SEMA4A, ARPC2, NKX3-1, TMEM143, TRAPPC4, TEKT2, PROX1-AS1, HJV, RPRD2, SPATS2, TBCEL, ENSG00000272146, TTLL6, TBC1D19, ENSG00000244668, CRLF1,
ENSG00000260101, PDZD8, AKAP13, PMF1, AC018761.2, MIR8077, OXR1, TMBIM4, ZNF3, ESYT1, APOBEC3H, NUP160, TSPAN32, GUSBP11, PCDHAC2, CLIP2, THAP7-AS1, AC004528.2, AFF4, AC026469.1, CACNG8, RCOR1, KDELR1, PTCD1, TMEM198B,
ESPNL, ACTR1A, IQCH-AS1, MIR4453HG, SNCAIP-AS2, ZNF608, TRAJ56, ANP32A, C16orf86, CCDC157, NSMCE1, STAR, KCNB1, EMSY, EMC9, SNX27, CLN6, KRT19P2, ENSG00000197912, SAMD12, ENSG00000280987, TRPV2, FOXN3, LINC02280, NDST2,
LIF-AS1, XRCC6, CHRNA7, RAD51-AS1, FMNL2, SCN4B, ZFYVE19, CES3, GOPC, CRHR2, NRG2, MAP3K21, THADA, ENSG00000266989, MMADHC, PAX2, SLC23A1, PSAP, NFIB, ENSG00000272772, AL392172.1, ENSG00000270504, ENSG00000237945, MTCL3, CAMK2N1,
INAVA, IMPDH1, RTN4R, WNT5A, ENSG00000234789, MOB1A, AC027279.2, CSTF2, FAM86MP, AL390866.1, UBE2H, UNC5B, DAB2IP, GNAO1, STC2, NOP10, MIR3613, MMD, XPO7, ENSG00000237276, SLC12A2-DT, FAM86JP, ENSG00000270177, SEPTIN3, PXN,
KBTBD3, DTX3L, AC008878.3, NRDC, INKA2-AS1, ENSG00000228956, ENSG00000230612, LINC01356, ENSG00000228322, ENSG00000266013, NFKB2, HTRA1, MYO1A, RNF170, HK1, MND1, LETM2, MMP11, PLLP, STON2, HHIP, MAP4K1, FBXL15, PPP1R3E, REV3L,
DMRT3, PPP3CC, GLTC1, CAMK2D, AC079610.1, FEM1B, ALDH3B1, TMEM33, TCF12, ENSG00000186448, RRP36, ARMC12, SLC37A3, CHADL, LOC646548, MAGOH, SPACA5, PEX11A, EFNA1, NSD1, BRD1, ENSG00000233058, RCN1, ENSG00000243993, RGS12,
SF3B6, ABCB9, PDK2, DPF3, RNASEH2A, SLU7, STUB1-DT, TUFT1, ANO6, TPCN1, PJA1, PABIR1, COL6A3, LINC01503, SLC30A10, SLC44A3-AS1, UBXN6, TP53BP2, PRX, SRXN1, SLC7A2-IT1, ENSG00000232559, SPRTN, THAP12, PDE8B,
RASSF4, ATP13A4, ZCCHC2, TC2N, UQCC5, KALRN, CCDC184, ICAM5, ADM5, GINS1, AK1, LINC02200, POP7, NEK10, PCCB, ADAM8, ARHGAP18, AL157904.1, MIR4512, SNX24, TRIM24, AC007250.1, FHDC1, LNCOC1, ENSG00000233203,
AC093512.1, ARMC10, H3-3B, ZNF223, FAM86EP, AP003419.3, DYRK3, MVK, USP54, GFRA2, SLCO4A1, CTU1, SAP30L, CXXC5, DET1, RN7SKP160, ENSG00000223768, LRRC8E, ELL2, ENSG00000273155, LINC02614, NUDT4, FLNC, Z99774.1, ENSG00000261884,
ADCY9, DNAH10, NFIL3, ENSG00000280158, ENC1, RNF11, TXN2, PPP1R3B, ENG, ENSG00000228144, PDE11A, IL11, SNHG20, ENSG00000255234, PRMT7, PLA2G6, ENSG00000231802, MOB4, AC007637.1, RIN2, ETFB, EIF2B2, PLS3, PCSK4, ARMCX2,
ABHD17B, TRIM69, FBXO17, DLG1, KAZN, FDFT1, PTPMT1, ENSG00000233766, SPAST, NCOA1, ENDOV, MXRA8, CLASP1, SSBP4, AC078850.2, KLLN, ST3GAL2, LOC127814295, ASIC1, AC026471.4, FARP1, TMEM186, VCPIP1, DENND5B, AC018926.2,
ADAMTSL4, ENSG00000270673, SARS1, MIR4487, RWDD4, ZCRB1, ACHE, FUBP1, EZH1, NKX6-1, MIR2113HG, IGDCC4, MAPK4, ZNF689, LOC105369167, HOXA6, CSNK1A1, GCAT, VAC14, AC004839.2, AASS, FOSB, WSB2, RPP25L, ENSG00000268400,
POLM, AC002310.4, LGALSL, LOC124900430, PPP1R14C, C3orf18, PLEKHH3, CLMN, DENND2B, SYT12, TM9SF1, DHX38, SMPD3, POU6F1, AP000640.1, SRPK2, RNF220, TOP3B, SGSM3, RNF167, ZBTB8B, PAF1, CACHD1, TNFRSF8, PLXNC1,
USP14, SFXN4, C5orf22, MZT2B, ROBO3, AC005262.2, ENSG00000278952, EP400P1, RNVU1-27, ENSG00000263963, MLST8, GLCE, AVPR1B, ENSG00000251151, ENSG00000234476, S1PR1, PWWP2B, SMYD1, MAFB, PHLPP1, IGSF3, HDAC9, ZBTB14, UNKL-AS1, WDR19,
S100A3, ENSG00000265916, AL928654.2, AZI2, CLDN23, ENSG00000234350, SMIM30, AC008572.1, PDGFC, CCT8, CLOCK, ENSG00000271949, CDC34, AC092813.2, NCOR1, ITGB3BP, AKT1S1, ENSG00000251508, ZFAND3, PCCA, GALK2, GULP1, H4C1, MIR1302-3, MSI2,
AL359915.1, ENSG00000186854, SLC27A1, ANKDD1B, MRPL41, ANKRD42-DT, SS18, APOBEC3G, CHCT1, ZBTB25, NTN1, CRKL, AK8, HOXB9, ENSG00000249249, PRCD, AC104187.1, HEXIM2, SLC12A9-AS1, NEFM, PGM2L1, SLC39A4, TMLHE, MIR4739, USF2,
SRD5A3-AS1, RNF44, RNU4-13P, GON7, TIGAR, DUT, EDA, STEAP2-AS1, DSCC1, KIAA1958, AP003419.2, SCAP, MIR196A2, SCN3B, FTL, XKR4-AS1, RNASET2, FLT3LG, RASGEF1B, YWHAB, NTRK2, DNM1L, CGN, DCLK1, MIB2,
ATG14, PPP2R5E, TASOR2, ELF1, DNAJB5-DT, MIR609, NDUFS5, DNAH1, SLC9B1, FAM107B, SLC12A6, BIK, NTRK1, MYL6, BBOF1, SIM2, DDX17, TRCR1, HLA-DMA, ENSG00000267322, BBLN, KMT5A, ZNF469, NRSN2-AS1, TNS2,
SOCS3-DT, NCKAP5L, ENSG00000224579, LUC7L, FOXO4, EIF2D, CYTH2, ZNF451, DNAJC13, TMEM200B, ENSG00000259251, HOXA2, ENSG00000229582, ENSG00000255568, KNOP1, ZNF525, ETV5, SACK1E, LOC101929609, MIR7-3, ARK2N, ATF7, RPL36, MTRES1, SUMO1,
MAPK3, ZNF230, MLXIPL, AKIRIN2, SURF1, SSR4P1, RPS7, NXNL2, SNAP29, ATP7A, CRHR1, BAIAP3, PIANP, MTX3, PLA2G4C-AS1, GPR160, RNU6ATAC34P, DHX9, EFEMP2, LINC01016, ENSG00000279742, EFNB3, LIN28B-AS1, PCDH12, ENSG00000255027,
PGAP2, PFKM, ENSG00000258474, LINC03050, HIKESHI, RNF187, HMG20A, ITPR1, FUZ, TMEM82, LOC124900414, ENSG00000261303, ZNF200, ZFP36L1, ADD3-AS1, KIAA1671, WDCP, CERKL, ENSG00000253320, PISD, AC107884.2, ENSG00000242759, NUP205, PER1, SAR1A,
KHDC1, THEM4, MADD-AS1, ENSG00000229931, ENSG00000226510, HECTD1, VSTM2B, RSPO3, GMCL1, MSI1, C2orf76, ADORA1, WARS1, GXYLT2, SIRPA, ULK3, ENSG00000273961, RORB, LOC105372558, RASGRP4, FRMPD4, P2RY6, ZNF503-AS2, UBE2J1, ENSG00000235785,
CROCC, ENSG00000251405, ITFG1, AL137060.3, RASGRF2, MEST, PRDM6, EHHADH, BEST1, BCAT2, DCLRE1A, C12orf76, SLC12A9, ZNF18, PPP4R1, DLX5, ENSG00000255045, ENSG00000259467, AC009961.1, CCDC28B, WDR12, APOLTP, SMOX, EEIG2, POLR1G,
SGIP1, KLHDC8B, AC105389.1, AC008060.2, ARL2, ZNF107, MRPS11, U73169.1, ENSG00000249116, ISLR2, TRIP12, HCFC1, DYNC1LI2-DT, AC008277.1, CFAP221, SMAD1, ENSG00000280229, THUMPD2, TOX3, B3GNT6, AL356488.2, NDUFAF3, IRF3, ANKRD11-AS2, COPS5,
TMEM70, KISS1, LSM14B, LINC01145, METTL9, TMEM39A, PKIB, ADA, RAD23B, MGST2, ABCC3, TSC22D1, CNDP2, GET4, ANKS1A, LOC124903629, ENKD1, OCLN, MYRF, PLK2, ADAM10, SPEF1, CEP57L1, CDK7, ENSG00000244036,
MTUS1-DT, ERICH5, ADO, ZNF101, RRN3P3, SRPRA, NCBP2AS2, CEP85, ENSG00000266904, ZMAT3, UPRT, SLC16A11, ATP2A1-AS1, B9D1, PROCA1, AC009720.1, DRC8, TAF12, EPN3, CAMK1, ENTPD3-AS1, SRSF1, CASZ1, CTNS, H4C3,
NDUFB2, NSL1, PICART1, LMF2, EP300, CORO6, ADAMTS6, MIR5087, TNFAIP3, TPM4, ENSG00000267561, PHF11, PLK4, AC103724.3, CDO1, AC027449.1, CEP72, WRNIP1, TTC4, LOC105372253, PAQR9-AS1, CEROX1, KLF3, ENSG00000242797, LINC00466,
OAZ3, IDH3A, AC008750.5, CPEB2, GORAB-AS1, DDX5, SP5, FCSK, SSBP1, H2BC6, ENSG00000274605, ZNF430, PYGL, COIL, FNDC4, PDGFA, PTGER1, RUSC1-AS1, EDIL3-DT, TOB1-AS1, SPAG7, ENSG00000248092, AL357314.1, TNFAIP2, SMARCD3,
IGLVV-66, CDC42EP1, PHOSPHO1, ENSG00000255992, PITX1-AS1, RASEF, HGS, ERC1, COX10, PRSS16, LINC02846, AC109322.1, KNSTRN, RNASEL, DCUN1D3, PDLIM2, NEK6, GDE1, PPOX, NFAT5, ADAMTS9, SMIM29, REX1BD, AC020910.5, ENSG00000204709,
GRB14, AC093627.3, ENSG00000235424, TZMP1, ZNF567, AC107294.1, SUSD4, NKTR, STPG3, TBXA2R, DYNLL2-DT, EPOR, GNAT2, PNKD, STOM, ENSG00000259522, RAPGEF4, IGSF22, ENSG00000267321, RFX7, GPHA2, ENSG00000245910, SEMA6A, SLC6A6, TPD52,
TGFB2, PORCN, DLG3-AS1, VEGFA, APLF, HIP1R, ENSG00000230955, ENSG00000244513, ECE1, SLC7A2, PPP4R2, ENSG00000281010, MTERF4, TMT1B, ETV6, RADIL, ENSG00000188223, RGL2, NDUFB4, PI16, MARCHF5, NDUFB9, AK6, KIAA0930, KTN1-AS1,
RHBDF2, LOC124907880, ACER2, BCAS3, NPLOC4, CSF3R, LMAN1, LINC01780, ZNF791, SNX30, SGK1, KBTBD2, SH3BGRL2, SETD1B, ENSG00000237004, CCDC126, ENSG00000240875, PPP1R14B, IPO8, HOXA10, MIR4522, SEC14L2, HS2ST1, ENSG00000253817, ZNF219,
ENSG00000233639, RN7SL774P, NUDT5, WDR47, RASSF1-AS1, PPHLN1, RBBP5, SRGAP2, PURG, PEMT, MAP1S, THRAP3, MBTD1, FAH, PTENP1-AS, WDFY3, ENSG00000261427, FGFBP3, LRRCC1, METAP1, SLC39A1, AL358472.4, LRRC59, ZBTB35, ENSG00000228323,
ATPSCKMT, PRR7, D2HGDH, AC005837.4, TBX3, HMGA1, KLHL42, ZCCHC10, LOC107985532, TMEM198, ENSG00000262099, ENSG00000227946, B4GAT1-DT, ENSG00000171714, RPP40, UTRN, ENSG00000267750, HEY2, RRM2B, RNA5SP155, MAP3K10, ENPP1, ORC3, TEAD2, C1GALT1C1,
IVNS1ABP, ARL8B, AC009570.1, PLPP6, VPS8, AC002401.1, LEF1, RUSF1-DT, SCAMP1, PEG10, GEMIN8, CENPE, SUZ12, TMEM223, TMEM121, SPATA2L, ENSG00000204188, SRP14-DT, ERGIC2, SOCS2-AS1, PPP1R13B, OPA1, ENSG00000225446, CAMK1D, APC2,
NMD3, AP001453.1, LOC401442, TNKS, RALB, ENSG00000196605, FOXP4-AS1, DYNLL1, LPGAT1-AS1, IFNLR1, MCCC1, CORO7, ZMYND11, ENSG00000259115, MAFF, VPS54, EPHA2, RUBCNL, SCFD1, SMIM12, CBX8, SRSF4, TCEANC2, COMMD6, KRT80,
SMOC2, UBE2Z, NR3C2, ENSG00000228393, ARGLU1, CBX3, PHF1, ATP6V1D, SH3KBP1, ESR2, C1orf56, CASTOR1, GSAP, NR2F2, ZNF664, GATC, C19orf73, ERCC1, RAB31, PLEKHG6, ENSG00000267299, CH25H, INTS10, CHTF8, MRPL38,
GPATCH8, PPP2R3B, TUSC3, LOXL1, RAB29, KLHDC3, SYMPK, MIR6853, LINC02078, WDR75, OCIAD1, MDM4, TMEM245, CCBE1, RN7SKP83, SHOC2, UNC45A, IRS1, AL035658.1, REST, MAD2L1BP, IPO4, C1orf21, NES, UBE2Q2,
AC012645.2, RHOBTB1, PRKCG, LYN, MIR135A1, LDB3, ERG28, MIR3190, NFKBIB, PARP14, GRIN2A, EXOC3L4, FCHSD2, RIMKLA, RRP12, RND3, S100A10, B4GALNT3, AL158211.3, IKZF2, PPP1R1A, CWC25, ENSG00000224614, SIVA1, SLC6A8,
CPSF2, WDR37, ZEB1-AS1, CABP1-DT, COLEC11, PRICKLE2, RGMB, STKLD1, MAP3K7, SLC25A30, C9orf43, PSMA3-AS1, MAP2K5, INSYN1, ENSG00000228782, LITATS1, MMP24, SETD5, LDLRAP1, RABEP1, ZNF227, ARHGAP29-AS1, ENSG00000279692, ZNF573, CUL1,
RAB7B, ZNF517, RALA, WDR5, PRPS2, ENSG00000215464, ZNF24, ZNF488, ATP2B1, SLC68A1, DTX3, SMAD6, AC022884.1, CCDC77, PRTFDC1, LINC00856, IKBKG, G0S2, MARCKS, CCDC107, TRIOBP, LNPEP, PLXDC1, ARL6IP6, HOMER3,
NLGN1, PLAGL1, GFM1, WNT5A-AS1, ENSG00000228624, TSNAX-DISC1, CCNL2, STAT6, SPECC1, CRTAP, ZNF230-DT, GINM1, MOV10, DLL3, KIAA1328, NHLRC4, SNX21, TMEM62, DLG3, DRAM2, NAA50, ZMPSTE24, LSM1, CHDH, LAD1,
FAM168A, ENSG00000274915, FYTTD1, MYOM1, SOCS6, ARHGAP4, LRIG2-DT, LINC01126, NDUFA1, IL17RC, CRYBG3, KCNA1, DCUN1D4, CNPY3, AFF3, ENSG00000260081, PRDM1, MXI1, GPS1, HPS5, MAP9, ENSG00000224032, RFX3, GGCX, STARD6,
TMEM101, AHDC1, PAX3, TSSC4, TBC1D13, BTBD1, PPAT, SLC8B1, PDS5A, HK2, LXN, GIPR, SCYL1, CDC25B, AC079336.1, AKR1B1, SHKBP1, PI4KA, LTK, MPDU1-AS1, AC006483.2, NAGA, HAUS6, IFI35, ENSG00000279689,
CZIB-DT, TP53I13, RN7SL784P, ENSG00000255254, CPNE8, SOWAHD, AC008686.1, ZNF557, POGK, CALM1, RAB11FIP3, C19orf53, DZIP3, DHX34, PDXK, ZFTRAF1, BLTP1, CLPP, PVALB, ISG20, MOB1B, LINC00452, CCNG1, ENSG00000266575, TAF9,
COTL1, IGFBP5, RREB1, AC118553.1, RCAN2, TAC3, KCNQ1, BSND, DZANK1, RN7SL688P, AHSA1, KCNC1, STK32B, AL117378.2, BMPR2, AC110285.5, INPP5F, SLCO5A1-AS1, COX20, DOC2A, ENSG00000267278, HINT3, RBM39, MED29, AGTR1,
DBP, ZC3H10, SLMAP, YWHAH, ENSG00000260742, ZBED8, HSPB7, CCNYL1, ENSG00000279901, ERP29, REEP6, CLCN7, NRTN, COL12A1, DHRS3, LMO7-AS1, CNTLN, MICU3, RRAGC, GID8, IFITM2, GPM6B, PYCR1, GSTM2, SPRY1,
SUMF2, CDV3, CYMP-AS1, EXOC5, LINC02321, HNRNPA3, TGOLN2, AL133387.1, ZNF300, HDAC8, CELF2, LZTS2, LCORL, PPP1CB, SCN7A, NRSN1, BBC3, GUCY1A1, FSTL4, ENSG00000238132, NSD2, PNKP, GAB1, HBS1L, LYRM1,
SLC30A4, KIF5A, RAB3A, YJU2, TET3, LINC00933, IRAK2, CHMP3, ENSG00000273270, ENSG00000277524, Y_RNA, ENSG00000225506, ENSG00000266445, AL449423.1, LRRC37A11P, PIGC, HIPK1, EXOSC3, AC147651.3, STOX2, APBB3, SUPT3H, CEPT1, AC124067.1, ZDHHC8,
LINC03234, CHLSN, RRAGC-DT, USP8, TTC23L, TPM2, WDR43, ZNF583, HAUS8, RB1, PRR12, ENSG00000257921, RTN3, SMIM29-AS1, MSC-AS1, GLIPR1L2, MIR320A, SREK1, LOC100287808, ENSG00000256725, ALOX12B, PAK3, CCDC142, HIRA, PIK3CD,
SLC39A13, ABI1, DDR1, CASP9, ENSG00000260285, PRPS1, ZNF217, LDLRAD4, ZNF687-AS1, MMP24OS, CKB, ATP5PB, NPM1, ENSG00000258017, B4GALT3, ABCF2, ENSG00000253549, AL645608.7, FOXB1, PLP2, RASSF8-AS1, PKP2, ANKS1B, LINC02961, RELL1,
AL391335.1, ENSG00000232050, ALDOA, SWI5, HMCN2, NCAPH, PDZD2, MMP16, AC084018.2, SAE1, PAXBP1-AS1, OSBPL7, ADAMTS5, DCAF6, PRKG1-AS1, FYN, EEF1E1, USP5, ATP4A, TGILR, ZBTB3, F8, FOXM1, ARHGAP31-AS1, MAP2K6,
SCYL2P1, DPYD, ENO1-AS1, FAAP20, SLC27A3, MAGIX, ENSG00000278982, WNT9A, LOC100506235, ENSG00000231793, GYS1, CIP2A, CTTN, DPY19L3-DT, KRT13, ENSG00000196951, NT5DC2, AC121761.2, DHCR7, DCK, ANXA6, AC231533.1, ISYNA1, ENSG00000229590, FNBP1
